Organism: Mus musculus (genes given as human orthologs)
Source: Harmonizome dataset Allen Brain Atlas Adult Mouse Brain Tissue Gene Expression Profiles
Set type: tissue
Association: gene-tissue associations by differential expression of gene across tissues
Measurement: gene expression by in situ hybridization

High expression (1069):
PGD, SLC25A13, COMMD8, TBCK, SLC2A1, RPL10, SPEF2, ITGB3, P2RX1, MARCHF7, A1BG, EEF1D, NPB, TRPV2, FCRLA, DDR1, CLCA2, DDOST, ANGPT1, SPCS2, LOC728763, KLHDC8B, BAHCC1, DPY19L4, NFRKB,
MZF1, PCSK1, SPATA24, KCNH6, MLST8, TERB1, SKAP1, LRRC36, EXOSC6, CALCR, AASDHPPT, PPP1R3A, XIRP1, TTLL8, POLE, ACY1, CACNG1, GREB1, OXT, YY1, EFCAB9, GPR101, BLOC1S2, RSBN1L, MAGEH1,
MTIF3, NCOA5, SUSD3, CAPRIN2, RXFP3, KIAA1328, SPRYD7, BTLA, PLA2R1, TRIB3, ABCB4, LINS1, TNNT2, ITGA2B, CD38, CTNNA3, METTL4, SULT6B1, CDH1, AMY2B, TMEM71, IQCB1, BBX, TCF3, SH3BGRL,
CD300C, TEX44, ADISSP, DNAJB9, DNAJA4, DNAH9, USP25, PYROXD2, FNDC9, PCDH18, UGT2B17, PLD3, FMO2, NPHP3, GEM, DICER1, ZNF595, TMEM41A, AOAH, RDH14, ARHGAP27, SLC39A11, TMEM212, TM7SF3, CFAP52,
CYP21A2, CLDN5, PPM1M, PDIA6, RBM6, CYB561A3, ACSM5, TMPO, C14orf39, PRR16, CALML5, SNTB2, CSPG4, HVCN1, FHL1, CCDC180, ASTN1, IL4R, PRELID1, SNORC, KCTD10, SMAD5, RPL35, QPCTL, BACE2,
OR11H6, SAR1A, DUSP4, AVP, VSIR, DCAF7, ARHGAP4, PRPF4, C1orf54, NKTR, LCMT2, PAM, PDGFRA, MFSD2A, CADM1, ECE2, OR8I2, CASD1, TOM1, TAGLN2, ZFYVE21, XPO6, NPBWR1, XRRA1, XCL1,
ELP2, CCDC125, TMEM273, ZDBF2, CLIP2, EOGT, ABCD1, SLC35F4, HUWE1, POF1B, SSR2, TIMM50, GLG1, N4BP2, HSPA5, PRKACB, RING1, KRT8, APOA5, RAD51C, SEC61B, WDPCP, CDK4, C19orf44, ATG4A,
DNAH1, GNS, GDPD2, CTDP1, MUC15, DUSP22, NIPAL3, HYOU1, RAD51D, APOL2, ANKRD65, CRYZ, TMEM175, ERN1, CPA4, TRO, TMED3, GPLD1, PCDHA11, APOA1, HACL2, RCN1, WDR27, RNASE2, ZMYND15,
PPP2CB, CD79B, NHEJ1, AAMP, CDH5, MESD, NMU, CASP6, DYNLT4, ZFYVE27, USP22, ICE2, NKAPD1, PGPEP1L, GRIK1, ICA1L, CASP4, PGLYRP3, PROM1, CSF1, DNAI3, PTBP1, PRMT1, GKAP1, FOXD4,
GTF2H3, TMEM222, SPINT2, ERP29, RPS3, RHBG, CLCA4, FUCA1, CREB1, TMEM229A, SAMD14, UCP1, PPWD1, NLGN2, LCA5, CPB2, NT5E, COQ8B, MAP3K21, TEKT4, HSPE1, ADGRG1, AS3MT, GPC1, MAD2L1,
SLC24A1, RPS12, UFL1, PDE6H, ERH, BTNL2, TRA2B, SDC3, MCFD2, TP53INP1, TPMT, ARSK, HSD17B6, ALOX15, PLXDC2, CHKA, XBP1, PSEN1, C16orf54, ACADVL, AHCY, CLEC1B, CLDN19, TENT5A, UNC45A,
CNNM3, MC4R, MAN1B1, TNFSF15, DISC1, PGRMC2, SLC7A7, ANKRD1, DCTN1, KAT14, OR4Q3, CEBPA, SARAF, MYD88, DDX50, CROCC, LSAMP, ATXN7L3B, B3GNT1, BNC1, SP4, CRB1, LY6H, AGPAT1, TNPO1,
OPRK1, DNAH6, PEX12, PLCD3, RBBP6, ZBTB14, GPR146, ORMDL1, CNN2, CFAP54, RAC2, SIM1, HESX1, SLC31A2, SLF1, TMEM215, GPX6, RBM5, DYNLRB1, TCEA2, POLQ, FAM120C, GPR17, ZSCAN20, ZC3H14,
PRPF6, SIGLECL1, GPR55, ZNF652, PNMA5, STARD4, CXXC4, NNAT, UGT2B7, CHID1, ECI2, TSR2, TBK1, FOXA3, SSR4, ARL4A, SND1, TMX1, SURF4, NEU4, SLC35F2, EML3, CBX7, BPI, CYP2J2,
PACC1, HMMR, GPR3, EXOC3, CRADD, SLC26A1, ADH4, SNX14, UNC5D, CFAP100, SAP18, RLIM, DYNC2H1, PRPF19, KCNK16, GSX1, HSPA13, L1CAM, PIERCE2, COX18, AVPR1A, HNF4G, PPP6C, TEX36, PTPRM,
GLP1R, ACMSD, ZFP64, GRTP1, EIF4E3, VRK1, CNGA4, ZFP90, EPB41L4A, CSF3R, MSLN, IDS, HAUS6, ALG6, FREY1, USP11, KDM5A, FBXL18, SHC1, INTS8, OSBPL1A, CTH, ATG5, RPL13, RAB3B,
AIDA, CLK1, MR1, MYL2, CCNC, TBCE, FBN1, WSB1, WT1, RPS26, GAP43, SRXN1, ATP13A5, CD84, ZNF655, GLRA2, SZRD1, PRSS33, RPL30, FAM20B, RGS9BP, RAB9A, LRRTM4, CCDC82, ENO4,
CACNG4, ZSCAN21, SLC13A5, CAPN10, GTF2H2, ESR1, CERS1, OS9, PLPP7, ILF3, MSR1, ILK, DERL1, POLA1, MTERF3, UMPS, RBM4B, FIGN, OR1I1, GSTM3, FXYD6, CREB3L2, BUB3, GABRG1, SPAG7,
TTC12, MYEF2, RFTN1, ARMC10, PCDH17, FRAT1, RACK1, SSR1, RBM45, RPS27L, FIS1, RNF133, ADAMTS12, TARBP2, GJD4, SNAPC3, VAV1, NGB, SPAG16, ZNF689, VAX1, BCL3, TRH, CLPP, BCLAF1,
KCNMB1, ITIH3, GPX3, NAT2, KERA, CST11, INSRR, NPEPPS, SPINK5, TM2D3, SOX2, ELF1, CCL25, ESR2, CATSPER3, IRX4, SLF2, MTNAP1, OMP, MAK, SLC35B1, LMBR1, AKR7A2, ZNF524, HMBS,
KEAP1, STRAP, ZMYM3, C14orf180, SCNN1A, SLC14A2, ASB15, TP73, FRMPD2, GNB4, GPR156, ZMYM5, XPR1, TMEM119, CRHR2, CPSF6, FLCN, CCDC27, PABPN1, CRELD2, PRSS41, MYOCD, MAFK, CFI, NECAB1,
GOLT1A, CEP112, HM13, PARM1, TMX4, GLYR1, NMUR2, SENP8, SEMA6C, CRH, MAGOHB, BTN2A2, TRMT1, TERF2, UBL4B, CD8B, NUP205, QNG1, MAP3K6, RRP7A, MAMSTR, CPNE3, PTPRH, PAWR, ATG2B,
PRIM1, RPN1, ASTE1, SNAPC1, OTP, ORMDL3, TEKT1, REST, CHML, GJA1, IL15RA, SGSM1, SHOC1, GPM6A, ASL, TMEM45A, RALBP1, NLRC3, GDPD3, EPYC, EMC6, ZNF280D, AGBL2, ZIC4, LAMA4,
DTYMK, TMEM164, NALCN, ZMYM6, SLC45A2, GPC3, ULK3, SPINK1, GNAI2, SWI5, YME1L1, EIF2S1, TM4SF20, MORF4L2, RAB9B, CUTC, MICOS13, CEP55, CWH43, CTSV, USP43, UTS2, SETD5, ASNSD1, BTRC,
ATE1, BSCL2, RHAG, CRIM1, WDR45, HNF1A, RAB31, CELSR3, RPL31, CAPS2, TOX3, POPDC3, MRNIP, GALNT5, RHBDL1, TIA1, AATF, RXFP2, PRR9, NUDT16, PDIA4, HOOK2, LRP1B, SRP72, CEACAM1,
SFXN1, SYCP3, BMP10, POLR1H, EIF3I, DNAH2, CD36, CFAP300, SLC35F5, CIMAP2, MTTP, SDC2, RTL5, PLIN2, AGBL3, NR2F2, MICALL1, ALX3, IST1, SRPX2, KCNA5, PYGL, RSPH3, TIAL1, CACFD1,
PTCHD3, CUZD1, CD2AP, NLRC4, WTIP, CRLS1, XPO1, PUS7, GPX5, EPHA2, ATRAID, DEPDC1B, FBXO10, SNX31, BLTP1, KLHL36, TMEM138, FGFRL1, HECA, TMOD3, RPL26, LOC100129924, CNTNAP2, TACR2, PYY,
RMDN1, ARVCF, ASCC3, UGT3A1, POT1, CDK5, SLC6A2, CXADR, BMP4, GABRG3, MAGEL2, CTSS, PCDHGC4, NENF, IL36R, CDK2, CARTPT, CALCRL, RPL23, CNTN5, SMARCA5, IFT172, SLC38A12, CES5A, DOP1A,
CGA, SETD1A, SCN3A, SLC44A2, EPB41L4B, EED, SENP7, FBXL2, PPP1R14C, BIRC2, KLF13, CAPN6, CDH2, SOX17, HSP90B1, PCDHA10, ENTPD1, CCER1, ALDH4A1, KLKB1, CRNKL1, GC, ALDH3A1, E2F5, ZFP57,
RHOC, SERPINA11, PRKCSH, LAPTM5, PTPRT, TP53, AMT, ZBTB33, TSPAN10, GPAA1, SAXO2, ARMC12, TINAGL1, FCGR2B, TRAF3IP2, OR4K5, POU2F2, VKORC1L1, NEDD9, TP53BP1, COL22A1, UTP15, LY6G5B, SLC13A1, FGF23,
FAM217B, LFNG, GPR87, KISS1R, RNF215, GABRQ, BRWD1, MYO1G, P2RY14, SETDB1, LRIT2, CRYL1, HDAC6, C1GALT1C1, P3H3, PDSS1, NFKBIZ, SRD5A1, MYBL1, COX19, GP1BB, SYT10, TMEM81, EBF2, ALPK1,
SEC24D, LCN6, RPL37A, RAB3GAP2, GET1, GALR2, GART, CEP152, ABCD3, SCAP, SHC2, GALNS, MARVELD2, CRTC3, MRRF, ASB4, NAA35, MED11, CDADC1, YARS2, CHMP2A, USP24, FSTL5, DDX39A, S100PBP,
ZNF43, REG4, UGDH, C5orf34, ALDOB, MAN2B2, EEF1B2, OR9Q1, FANCL, TAF9B, SH3KBP1, CSPP1, ZKSCAN3, DLK1, LUC7L2, NUP160, ZMIZ2, TRAM1L1, BAIAP3, MYCL, ARFGEF3, OIT3, SLC5A9, SEMA5A, IZUMO3,
PLEKHA8, P4HA2, ACRBP, FSCN2, LSM1, RNF25, TXNIP, SLC12A1, GALNT16, MESP1, STARD3NL, METTL1, BRCA1, CLCN7, GTF3C2, VTI1B, CNTNAP3, GYS2, PARP8, IL1B, MAT1A, FBXO25, CD99L2, DEDD, SLC68A1,
LIMS2, PGRMC1, KDELR2, TLL1, ATIC, CDH17, SERPINI2, HEATR1, NONO, UQCC2, EPS8L2, HOXB4, NUDT2, RNPC3, CCR4, RNPEP, RPS8, MEMO1, RPL11, CHCHD3, LDB2, CRABP1, EDC4, CDHR5, TSKU,
C7orf25, RERG, PRPF38A, HCRTR2, AKAP8L, GABRR2, HECTD4, FAM161A, CASKIN1, FAM193A, SOX12, LILRB4, PDXK, SLC8A3, C1QA, ACTL7B, MAN2C1, N4BP1, ASPM, SFT2D1, CNDP1, MARCKSL1, MACO1, THRAP3, IGSF1,
OAF, ZNF667, GNPDA2, GUF1, CERS5, KCNK7, SLC35E4, AMIGO2, PLXNC1, ZNF565, KANSL2, DUSP11, CCT6A, DYNC1LI1, GSC, SERPINB13, CYB5B, HCAR1, MDC1, C1D, BDNF, SELE, KLF2, AGBL1, SEMA4D,
PRPF3, SLC25A29, SAV1, PPFIBP1, GCK, CERS3, OXSR1, NTSR2, SRCAP, ASIC3, BARD1, TMEM9, UGT2A1, CAAP1, VAPB, VAT1, ZBTB7C, NSG2, KLHL18, MEGF6, TLL2, METTL25B, ZNF423, PRDM14, TCP11X2,
EPHA1, GALR1, ERP44, TMEM176B, DSCAM, KMT2E, CDX2, HINT3, TMEM209, CD207, RHBDD2, PIK3CG, CEP170, SYTL4, HOXA4, FER1L5, PKD2L2, CHST3, IFT70A, WDR33, MAT2A, LRFN5, DPYS, SCG2, TRIP13,
PGR, CADPS2, CYP2C9, FAM178B, RAB1A, GSTZ1, GLB1, SLC35E3, SNX22, BCL10, IFITM5, BCAP29, EFNA5, TAAR9, SAA2-SAA4, NADSYN1, SEM1, RNF138, CATSPERG, DNAJC11, RDH10, FUT7, ETFA, SRSF1, POU5F1,
ATOH1, CCNO, TMEM238, KCTD18, UGT1A1, PAK3, PALM2AKAP2, CCT2, A3GALT2, SEC61A2, C4orf33, ZBTB35, FBXW11, AEBP1, RYR3, SUPV3L1, BMAL2, GAL, DOHH, GPALPP1, RIOK3, LOC730159, NIPSNAP1, RCN2, RAB24,
UBAC1, TH, EFCAB5, DDX3X, TSPAN4, MS4A8, PODXL2, TMEM179, PTX3, ARHGEF16, KLHL21, KISS1, CDC14B, CDH4, OTOS, GOT1L1, TSLIG2, ADAM29, PLAC8, DCLRE1C, ANKRD39, PCDH19, ARL2BP, NLGN3, CACNA1B,
PDS5B, SPPL3, LOC728392, SNAPC2, ANKMY2, RPS19, BBS4, NUDCD1, GSK3B, RP2, ABCB10, CCSER1, HSPH1, SOX11, CLEC4G, TSLP, YDJC, ANKRD24, PSME2

Low expression (529):
CELA2A, NTNG2, RP1, DHPS, ZNF317, TMEM107, ERI2, TFDP2, GML, TRMT2B, DDX20, TIMM21, SLC4A10, CSTA, GFRA4, HAUS3, SHPK, RNF19B, GPR18, ZFAND1, SNAP23, AKT2, SCX, HOXB9, AP5Z1,
NDUFS4, COPS9, TIRAP, PC, WDR44, HPD, GPR150, FILIP1L, CDC42BPB, KCNC3, MCTS1, CLN8, AQP11, NFIC, ACTA1, TBC1D22A, PLS1, CLEC12B, PSCA, GINS3, IRF4, RGS18, ADAD1, COXFA4L3, NETO2,
ATP6V0D2, CHCT1, ZIK1, CDKL3, KRT1, INTS6L, FBXO40, NUMB, TBX19, APOBEC2, PLK1, ZBTB43, MOB3C, VTI1A, CCDC174, ECM2, KCNAB3, BRI3, RARA, JAKMIP2, ULK4, ZNF22, C1R, LRRC14B, FHIP1A,
IGFN1, GPR152, ABCD2, IFT20, CD14, PDZD8, BFSP1, CNPY1, SMCR8, NAPSA, CIAPIN1, HNRNPH2, MANEA, NKAIN1, ACTC1, CCDC85B, SNF8, KLHL27, LRRC56, TK1, B3GNT4, UBQLN3, YIPF1, DUOX1, SLC7A2,
ATP8B1, PRICKLE3, BRCC3, SWSAP1, ALG1, KRT36, GPSM3, GAL3ST4, DPP7, SLC13A4, INSM2, GNA13, RCOR1, CCL13, HARBI1, TLX3, PIGC, LIG4, LRRC3C, LACTB, ZNF277, HPGD, KCNJ11, B4GALT2, SLC25A53,
LARP6, SFTPA1, SLC29A4, TMEM87A, ARHGAP15, C11orf52, YWHAB, UBR7, AZIN2, SLC25A37, RABGEF1, PSKH1, TFIP11, RAB8A, DNA2, RASSF6, PLEKHO1, SLC36A3, DEPDC1, MRC2, HOXD9, TUSC1, SLC30A3, SLC24A2, RTF2,
TMEM230, HYLS1, COL4A4, OLIG2, APAF1, NUFIP2, SLU7, STAB2, AGMAT, DMGDH, ENO3, CCDC14, PTEN, ARHGEF28, AMZ1, CSRP3, C6orf47, CSTF2T, FITM2, PRR14L, POLR3A, FUT1, METTL15, ARSA, KCNU1,
ARL6IP6, E2F4, ESF1, GDF7, CD226, CKM, NR6A1, KIAA1614, IKZF5, CACNB4, LRRK1, BFSP2, S100A9, PRSS22, DIPK1A, CCR7, CHD9, KRT73, DMRT2, BLNK, OSBPL7, CMTM2, NR4A2, DAPK3, SNX7,
KLHL31, RNF157, TNKS2, NFIB, AUNIP, MORN5, LDHC, WASF3, RAB39A, UTS2R, ISCA2, METTL14, OCSTAMP, TPX2, ECSIT, CYTH1, GLRX3, MAB21L4, LYSMD2, POLR2H, WDR73, ENO1, RAP1GAP2, MYRFL, MAN2A2,
HDLBP, STX8, ZNG1A, TMEM221, ANKRD33, ZNF316, LOC390937, RANBP6, NR4A1, NAALADL1, C1orf159, GRK1, ABLIM2, MAB21L3, ATP2B2, VSIG1, ZC3H4, PROX2, NOL8, MDK, SERTAD3, NFKBID, NDUFV1, SLC22A25, ARAP2,
CCDC102A, OTUD7B, BCL2L13, FBXO2, TEPSIN, PABPC1L, FIGNL1, HPS3, PRSS35, STARD8, REN, F13B, HOXC8, ISM1, PEX5L, TIPARP, OAS1, MCM5, HYAL2, NRCAM, PLPP6, C1orf50, GLT8D2, C2orf69, LAMA5,
OR2V2, GCDH, OAZ3, ME3, MAP7D1, PPHLN1, CYP2S1, VSIG4, VSIG8, NOBOX, TMEM231, CCT8L2, PRKAG3, TMEM140, TBC1D9, NAIF1, RANBP17, ICA1, MINDY2, IGLON5, ABHD16B, OTC, SLC25A5, TNFSF4, KCNA1,
ATP6V1G3, ST8SIA5, BLZF1, CAMK1G, RASGEF1B, NOTUM, ASIC5, KRT71, ACTN2, ADARB1, CDC37, PXN, TAMM41, FBXW9, FAM124B, IP6K3, TMEM243, ARHGEF17, ERF, SLC25A3, PPIG, RSL24D1, TMEM135, DCUN1D1, SLC37A4,
DDR2, SCN4B, ACOX2, CAMK2G, ITPKA, CCNI, PKD2, RNF182, KLHL41, QRICH1, ANKRD33B, ADRA1D, ZNF526, CCR1, SSTR3, CYP4F2, ZBTB18, PHLDA2, STAT5A, HSPB6, MARK2, ZNF217, CPLX1, MLLT10, MSH3,
RNF126, URB2, TECRL, PPM1L, CPN2, ZFYVE9, OR13D1, C2CD3, YPEL5, CABLES2, GDNF, PFKFB1, CCR3, KLHL28, KCNA2, MICOS10, CLIP1, SIAH2, IPO11, BBOF1, KCTD15, PURB, IFI35, MRPL55, AMDHD1,
ACOT9, DCAF5, DIRAS2, ARL14EPL, RGS6, GXYLT2, MLXIP, HEMK1, BTBD10, RAB2B, KIF17, BIN1, PORCN, KAZALD1, ACVR1, CCDC191, JSRP1, ITGB1BP1, RSL1D1, DCHS1, MAMDC2, INSYN1, LEFTY1, FNDC10, IL11RA,
CRYGD, NOX1, SUN2, SYNGR4, PSMD7, CCNG2, SYAP1, ACBD6, IRF2, FGB, TRIM54, SLC36A1, ADD2, UAP1, RGL3, CSRNP1, HOXD12, C8orf82, PKLR, TBC1D2, UBAP1, TOB2, NXPE3, ANXA1, CACTIN,
NACC1, STON1, SUGCT, ORC1, FPR2, STN1, SCFD2, MBNL3, POU2F1, MYOC, MCU, ACTL7A, COQ6, SCMH1, KLC3, CEP43, ATG4C, PTGIR, ANO2, PHF10, DCLK1, CSAD, PEX16, DIPK2A, RBPJ,
PIP4K2A, EPG5, SLC2A3, CHAD, AIRE, FAM120A, POP5, NUDT19, TCAIM, LAS1L, P2RY1, FOXO4, ARID4B, ROMO1, PAX9, POFUT1, INSC, NSUN5, POLR2J, F11, NCAPH, KLB, MSL2, ADIPOR1, IMP3,
POLR3GL, PACRG, MTPAP, B3GALNT2, MICALL2, ATP6V1F, SOX30, CEP76, SIGLEC8, TBC1D5, UBXN2B, ZNF672, NPM2, KCNN3, ARHGAP44, TMEM60, PYCR1, MFSD6L, MESP2, TRIM2, SLC60A2, CD164L2, STON2, SACK1F, TET3,
ASF1A, COX6B2, BCDIN3D, LALBA, MIEN1, CGAS, B3GALT4, CFAP221, SFTPD, DOK4, MRPS33, AP3S1, FAM163A, FIRRM, GFY, TMEM38B, NAT8, FAF1, PRXL2C, SAMD10, SLC16A1, PIH1D1, ENTPD7, ANTXR1, AIFM2,
UQCRQ, FLNC, TAF1B, TSEN54

Gene set: Paraventricular hypothalamic nucleus, parvicellular division, anterior parvicellular part
